pharyngeal system development
Danio rerio, FishEnrichr library Phenotype GeneRIF Predicted zscore

Set type: genes predicted for the term from their co-expression with genes already linked to it

Genes (72):
ackr3b, actc2, ajuba, amotl2a, angptl2b, arf1, boc, cav1, cdh2, cfap298, clint1a, cmlc1, col12a1b, col1a1a, col1a1b, creb3l2, cxadr, dlx3b, dtnba, dusp6, efnb2b, ehd1b, fgf3, fn1a, fxyd3,
gas6, gpc4, grhl1, hspb11, hspb7, ism1, itga5, jam3b, jun, jupa, kank2, lama5, lamb1a, lfng, loxa, lrrc39, ltbp3, mdka, mmp14a, mmp14b, mmp2, myo1ea, net1, nog2, nppa,
nppb, pard6gb, plod1a, plxnb2a.1, rasl11b, rock2a, ror2, s1pr1, sfrp5, slc2a10, smad1, smo, sparc, stk36, sulf1, tbx5a, tnnt2a, tp63, wls, wnt3, wnt5b, yap1
